Organism: Homo sapiens
Source: KEA3, GTEx.coexp library
Content: genes co-expressed with the kinase across GTEx samples

Co-expressed genes (300):
VASP, TIPE2, CCNDBP1, TLR8, VSIR, CDC42SE1, RHOG, NFE2, CEACAM4, GPR65, PTAFR, NCF1B, CIDEB, BCORL1, JAK3, ARRB2, RILPL2, RNASEL, FBXO38, GAPT, SELL, IL17RA, ERICH1, FGD3, TMEM71,
HLA-C, S1PR4, RFLNB, CSF2RA, HLX, GMIP, ADAM8, PGS1, GNAI2, INKA2, FLOT2, GMFG, CCR1, STK17B, IGSF6, SIRPB2, PLEKHO2, FLI1, TEPSIN, NFAM1, ZNF746, NAIP, OSCAR, SERTAD3, C16orf54,
B9D2, SIGLEC14, ZBTB34, AOAH, SIRPB1, FAM157A, STAT5B, LILRB3, S100Z, CFLAR-AS1, ADGRE5, PHF21A, LINC00528, CYTH4, SIPA1, ZNF319, LINC01270, RASGRP4, VIM-AS1, BTN2A1, SIGLEC5, RGS18, MEFV, CXCR2, PIK3CG,
LAPTM5, ICAM3, ADGRG3, RAB43, USB1, RNF135, HBB, SPI1, KCNE1, LINC02289, PPP1R18, DPEP2, H3-3A, PYGL, APOBEC3A, LINC02288, CCND3, ALPK1, TUBB1, ZNF230, TRIM21, PSMB8-AS1, FPR2, MS4A6A, BIN2,
IRF2, PLXNC1, MSRB1, CACNA2D4, LITAF, SELPLG, GAB3, HACD4, SLC22A4, MILR1, FRAT1, PELATON, DOK1, ZYX, ADGRE3, MYD88, MXD3, SLC12A9, ITGAM, CD33, C3AR1, MFNG, MS4A4E, SIGLEC9, CARD8-AS1,
DYSF, HLA-E, SMAP2, RNF166, TYROBP, IL18R1, RAB32, GIMAP1, LINC01271, SHKBP1, LILRA1, RIPOR2, SDCBP, NCF4-AS1, PDK3, ARHGAP15, EVI2B, CLEC4A, THOC5, TNFRSF10C, HCG27, APOBR, CYBC1, FCGR1BP, LILRA2,
ZNF467, DDX60L, PPM1F, PEAK3, HAUS4, NCF2, PPM1M, ZNF394, FUT7, CSGALNACT2, LILRB2, PIAS1, CD300C, XPO6, PLBD1, CKLF, AGO4, VENTX, TLR1, CD300LF, IL18RAP, CXCR1, LRP10, TREML2, UNC13D,
SECTM1, IMPDH1, RIN3, FYB1, CR1, LINC02908, CLEC7A, FGR, ABTB1, PILRA, CPPED1, LY96, FRAT2, CFP, IFITM2, WAS, ARHGAP25, UBR5-DT, ARPC1B, TNFSF8, VAV1, CARD8, FFAR2, NHSL2, HCLS1,
ALOX5AP, SENCR, GRK6, AGTRAP, DENND3, CYB5R4, TLR2, PIK3R5, DOK3, MYO1F, GPR141, NUMB, FES, CHST15, PHF12, TLR5, GCA, LILRA6, RNF24, BIN3, PSTPIP1, TNFSF13B, AQP9, USP15, CSF2RB,
NADK, BMX, SLA, LRRC25, ZDHHC18, FCER1G, LINC02285, THEMIS2, ARHGAP9, ZNF438, KCNE3, CAP1, LINC00937, AP5B1, IRAK3, SLC15A3, TBXAS1, GLIPR2, NCF4, PXN, CLEC4E, RNF149, FCGR2A, HRH2, CD53,
APBB1IP, BST1, JAML, FBXL5, TLR4, CREBRF, NLRC4, TPK1, C5AR2, TLR6, RNASE6, GIMAP4, ITGB2, C19orf38, C3orf86P, MAPK14, SIGLEC7, ARHGDIB, RGS19, REM2, FPR1, CSF3R, C3orf62, HCK, NLRP12,
MSL3, RARA-AS1, GPSM3, PHC2, BNIP2, DEDD, SNX20, CCR2, ADGRE2, ST20, NME8, ARL11, IL10RB, ST8SIA4, C1orf162, ITGAX, SLC11A1, STX11, ALOX5, CASP8, IFNAR2, P2RY13, GIMAP2, SP110, RARA

Kinase: MAP3K3 (mitogen-activated protein kinase kinase kinase 3)
